Disease: Disorder of Achilles tendon
Species: Homo sapiens
Database: DisGeNET, all sources
UMLS: C3840085
Class: Disease or Syndrome

Score below 0.1, mostly text-mined (33):
COL5A1 TNC CASP8 MMP3 IL1B NOS2 TIMP2 TLR4 COL27A1 ACAN BGN COL1A1 COL11A1 COL11A2 COMP ELN FBN2 NR5A2 IL1RN IL6 NOS3 SETMAR TAC1 THBS2 TLR2
VEGFA GDF5 ISYNA1 MAVS DNAAF1 MPP7 RTL1 MIR608
